# NAD-dependent protein depalmitoylase activity

Organism: Rattus norvegicus
Source: Gene Ontology annotations
Aspect: molecular function
Evidence codes: IEA electronic annotation; ISO sequence orthology; ISS sequence or structural similarity

Catalysis of the reaction: N6-octadecanoyl-L-lysyl-[protein] + NAD+ + H2O = octadecanoyl-ADP-D-ribose + L-lysyl-[protein] + nicotinamide.

Genes annotated directly (2):
- Sirt2 (sirtuin 2): enables, ISS; IEA; ISO
- Sirt6 (sirtuin 6): enables, ISO

Identifier: GO:0140774
Parent terms: is a acyltransferase activity, transferring groups other than amino-acyl groups
